Organism: Homo sapiens
Source: Harmonizome dataset COMPARTMENTS Text-mining Protein Localization Evidence Scores
Set type: cellular component
Association: protein-cellular component associations from automated text-mining of biomedical literature
Measurement: association by text-mining

Genes (31):
DSCC1, RFC1, RFC5, RFC3, RFC4, RFC2, WDHD1, CHTF18, ESCO1, CHTF8, PDS5A, ATAD5, WAPL, DDX11L8, DDX11, POLK, PCNA, SMC3, RMI1, DTL, RAD52, ESCO2, NIPBL, POLL, XRCC1,
FEN1, CDT1, RAD21, SKP2, MCM2, MRE11

Gene set: ctf18 rfc-like complex
A heptameric complex related to replication factor C, which loads the DNA polymerase processivity factor proliferating cell nuclear antigen (PCNA) onto DNA and plays a vital role in chromosome cohesion. In Saccharomyces the subunits are known as Ctf18p, Rfc2p, Rfc3p, Rfc4p, Rfc5p, Dcc1p, and Ctf8p. (Gene Ontology, GO_0031390)
